# ICD10:E0

Organism: Homo sapiens
Source: DISEASES (Jensen lab), knowledge channel; confidence from 1 to 5

Genes annotated directly (1):
- SLC26A4 (solute carrier family 26 member 4): confidence 5, MedlinePlus

Genes annotated directly: confidence 5, MedlinePlus | confidence 4, UniProtKB-KW (12):
- DUOX2 (dual oxidase 2)
- DUOXA2 (dual oxidase maturation factor 2)
- IYD (iodotyrosine deiodinase)
- NKX2-5 (NK2 homeobox 5)
- PAX8 (paired box 8)
- SLC5A5 (solute carrier family 5 member 5)
- TG (thyroglobulin)
- THRA (thyroid hormone receptor alpha)
- TPO (thyroid peroxidase)
- TRHR (thyrotropin releasing hormone receptor)
- TSHB (thyroid stimulating hormone subunit beta)
- TSHR (thyroid stimulating hormone receptor)

Genes annotated directly: confidence 4, UniProtKB-KW (7):
- FOXE1 (forkhead box E1)
- GLIS3 (GLIS family zinc finger 3)
- IGSF1 (immunoglobulin superfamily member 1)
- IRS4 (insulin receptor substrate 4)
- KMT2D (lysine methyltransferase 2D)
- NKX2-1 (NK2 homeobox 1)
- TBL1X (transducin beta like 1 X-linked)
